# 181 min post first-cleavage Ce

Organism: Caenorhabditis elegans
Source: WormBase development annotations

The time period encompassing the 181st minute post first cleavage at 20 Centigrade with respect to Sulston's lineage tree.

Genes expressed at this stage: WBPaper00040986 (107):
- pal-1 (Homeobox protein pal-1)
- fkh-4 (Forkhead box protein fkh-4)
- egl-27 (Egg-laying defective protein 27;GATA-type domain-containing protein)
- hlh-1 (Myoblast determination protein 1 homolog)
- cdc-5L (Cell division cycle 5-like protein)
- R144.3 (C2H2-type domain-containing protein)
- F16B12.6 (DUF7747 domain-containing protein)
- hlh-26 (Helix-loop-helix protein 26)
- cwn-1 (Protein Wnt-1)
- die-1 (C2H2-type domain-containing protein)
- hmg-1.2 (High mobility group protein 1.2)
- pax-3 (Paired box protein 3 homolog)
- ceh-43 (Homeobox domain-containing protein;Homeobox protein ceh-43)
- unc-130 (Forkhead box protein unc-130)
- hmg-11 (HMG)
- nob-1 (Homeobox protein nob-1)
- mel-28 (Protein mel-28)
- hlh-3 (Helix-loop-helix protein 3)
- nhr-23 (Nuclear hormone receptor family member nhr-23)
- pgp-2 (ABC-type xenobiotic transporter)
- hnd-1 (Hand transcription factor 1)
- T22C8.3 (C2H2-type domain-containing protein)
- dsl-1 (Delta-like protein dsl-1)
- pha-4 (Defective pharyngeal development protein 4)
- swsn-7 (ARID domain-containing protein;SWI/SNF chromatin remodeling complex subunit swsn-7)
- isw-1 (Chromatin-remodeling complex ATPase chain isw-1)
- aptf-4 (Transcription factor aptf-4)
- ceh-21 (Homeobox protein ceh-21)
- ceh-16 (Homeobox protein engrailed-like ceh-16)
- myrf-2 (Myelin regulatory factor homolog 2, N-terminal)
- ZK185.1 (C2H2-type domain-containing protein;Coiled-coil domain-containing protein 52)
- nhr-25 (Nuclear hormone receptor family member nhr-25)
- lin-1 (ETS domain-containing protein)
- rbm-26 (C3H1-type domain-containing protein;RRM domain-containing protein)
- sdz-38 (C2H2-type domain-containing protein)
- cnd-1 (Neurogenic differentiation factor 1)
- skr-8 (Skp1-related protein)
- elt-6 (Transcription factor elt-6)
- pbrm-1 (Bromo domain-containing protein;HMG box domain-containing protein)
- lin-11 (Protein lin-11)
- hlh-16 (BHLH domain-containing protein)
- sma-9 (Transcription factor sma-9)
- vab-7 (Homeobox protein vab-7)
- eor-1 (C2H2-type domain-containing protein;Zinc finger protein)
- mep-1 (MOG interacting and ectopic P-granules protein 1)
- C25D7.10 (TPT domain-containing protein)
- mir-57 (ncRNA)
- sea-1 (T-box transcription factor 18)
- cep-1 (Transcription factor cep-1)
- nhr-171 (Nuclear receptor domain-containing protein)
- tps-2 (Alpha,alpha-trehalose-phosphate synthase;Trehalose-6-phosphate phosphatase C-terminal domain-containing protein)
- irx-1 (Putative iroquois-class homeodomain protein irx-1)
- tlp-1 (Zinc finger protein tlp-1)
- mml-1 (BHLH domain-containing protein;Protein WBSCR14 homolog)
- hsp-3 (Heat shock 70 kDa protein C)
- tbx-11 (Putative T-box protein 11)
- dpy-31 (Zinc metalloproteinase dpy-31)
- zip-9 (BZIP domain-containing protein)
- sdz-28 (BTB domain-containing protein)
- sup-37 (C2H2-type domain-containing protein)
- eef-1A.1 (Elongation factor 1-alpha)
- lin-32 (Protein lin-32)
- tbx-38 (T-box protein 38)
- nhr-68 (NR LBD domain-containing protein;Nuclear hormone receptor family member nhr-68)
- dpl-1 (Transcription factor dpl-1)
- gadr-1 (pseudo)
- nhr-2 (Nuclear hormone receptor family member nhr-2)
- elt-2 (Transcription factor elt-2)
- tbx-35 (T-box transcription factor tbx-35)
- nhr-69 (Nuclear hormone receptor family member nhr-69)
- his-72 (Histone H3.3 type 2)
- lin-26 (Transcription factor lin-26)
- alr-1 (Homeobox ARX homolog alr-1)
- pgp-3 (Multidrug resistance protein pgp-3)
- egl-5 (Homeobox protein egl-5)
- lir-2 (C2H2-type domain-containing protein)
- C50F7.5 (Basic proline-rich protein)
- nfyb-1 (Nuclear transcription factor Y subunit nfyb-1)
- moe-3 (CCCH-type zinc finger protein moe-3)
- B0310.2 (C2H2-type domain-containing protein;Putative zinc finger protein B0310.2)
- glp-1 (glp-1/Notch intracellular domain)
- nhr-57 (Nuclear hormone receptor family member nhr-57)
- madf-10 (MADF domain-containing protein)
- tbx-8 (T-box transcription factor tbx-8)
- ref-2 (Zinc finger transcription factor ref-2)
- nhr-79 (Nuclear hormone receptor family member nhr-79;Nuclear receptor domain-containing protein)
- dhhc-10 (Palmitoyltransferase)
- ceh-36 (Homeobox protein ceh-36)
- lin-13 (Zinc finger protein lin-13)
- pes-1 (Forkhead box protein pes-1)
- tbx-9 (T-box transcription factor tbx-9)
- F21D5.9 (C2H2-type domain-containing protein)
- mab-5 (Homeobox protein mab-5)
- nhr-49 (NR LBD domain-containing protein;Nuclear hormone receptor family member nhr-49)
- ceh-6 (Homeobox protein ceh-6)
- attf-2 (AT hook Transcription Factor family)
- lin-39 (Homeobox protein lin-39)
- attf-4 (AT hook-containing protein attf-4)
- end-1 (GATA-type domain-containing protein)
- elt-1 (GATA-type domain-containing protein;Transcription factor elt-1)
- ceh-41 (Homeobox domain-containing protein)
- pros-1 (Homeobox protein prospero homolog 1)
- ceh-27 (Homeobox domain-containing protein)
- ref-1 (Regulator of fusion ref-1)
- saeg-2 (Suppressor of activated egl-4 protein 2)
- sdc-2 (Sex determination and dosage compensation protein sdc-2)
- lsy-27 (Zinc finger protein lsy-27)

Identifier: WBls:0000292
Parent terms: is a occurrent; is a C. elegans life stage occurring during gastrulation; part of gastrulating embryo Ce
